Gene list: paraplegia
Species: Homo sapiens
Database: Harmonizome dataset GeneRIF Biological Term Annotations
Set type: biological term
Association: gene-biological term associations from literature-supported statements describing functions of genes
Measurement: association by literature curation

Genes (46):
- ZFYVE26 (zinc finger FYVE-type containing 26)
- KIF1C (kinesin family member 1C)
- REEP1 (receptor accessory protein 1)
- RTN2 (reticulon 2)
- NIPA1 (NIPA magnesium transporter 1)
- REEP2 (receptor accessory protein 2)
- SPG21 (SPG21 abhydrolase domain containing, maspardin)
- CYP7B1 (cytochrome P450 family 7 subfamily B member 1)
- AP5B1 (adaptor related protein complex 5 subunit beta 1)
- L1CAM (L1 cell adhesion molecule)
- DPY30 (dpy-30 histone methyltransferase complex regulatory subunit)
- TH (tyrosine hydroxylase)
- AP4B1 (adaptor related protein complex 4 subunit beta 1)
- MTRFR (mitochondrial translation release factor in rescue)
- HSPE1 (heat shock protein family E (Hsp10) member 1)
- HSPD1 (heat shock protein family D (Hsp60) member 1)
- FA2H (fatty acid 2-hydroxylase)
- KIF5A (kinesin family member 5A)
- ATL1 (atlastin GTPase 1)
- SPG34 (spastic paraplegia 34 (autosomal dominant))
- PI4K2A (phosphatidylinositol 4-kinase type 2 alpha)
- SPG7 (SPG7 matrix AAA peptidase subunit, paraplegin)
- C9orf72 (C9orf72-SMCR8 complex subunit)
- CCT5 (chaperonin containing TCP1 subunit 5)
- IBA57 (iron-sulfur cluster assembly factor IBA57)
- SLC33A1 (solute carrier family 33 member 1)
- SPAST (spastin)
- BMPR2 (bone morphogenetic protein receptor type 2)
- GBA2 (glucosylceramidase beta 2)
- LOC647275
- ERLIN2 (ER lipid raft associated 2)
- SPG19 (spastic paraplegia 19 (autosomal dominant))
- F12 (coagulation factor XII)
- DDHD2 (DDHD domain containing 2)
- SPART (spartin)
- ALS2 (alsin Rho guanine nucleotide exchange factor ALS2)
- ATXN1 (ataxin 1)
- ATXN3 (ataxin 3)
- WASHC5 (WASH complex subunit 5)
- GBE1 (1,4-alpha-glucan branching enzyme 1)
- SPG11 (SPG11 vesicle trafficking associated, spatacsin)
- GLRX5 (glutaredoxin 5)
- C19orf12 (chromosome 19 open reading frame 12)
- ZFYVE27 (zinc finger FYVE-type containing 27)
- PLP1 (proteolipid protein 1)
- ATXN2 (ataxin 2)
